Gene set: MP_DECREASED_EFFECTOR_MEMORY_CD4_POSITIVE_ALPHA_BETA_T_CELL_NUMBER
Species: Mus musculus
Database: MSigDB 2026.2.Mm, Mammalian Phenotype Ontology
Description: reduced number of CD4-positive, alpha-beta memory T cells with the phenotype CCR7-negative, CD127-positive, CD45RO-positive, and CD25-negative
Exact source: MP:0010845

Members (10):
Card11, Cd44, Ebf1, Myd88, Nek8, Nfkb1, Prkdc, Ptprc, Rel, Tap2
